Organism: Homo sapiens
Source: Human Phenotype Ontology gene annotations
Further genes annotated only to more specific terms: 1167

Genes with this phenotype in their diseases (2):
- POR (cytochrome p450 oxidoreductase): Congenital adrenal hyperplasia due to cytochrome P450 oxidoreductase deficiency (ORPHA:95699, frequent)
- SRY (sex determining region Y): 46,XY sex reversal 1 (OMIM:400044)

Genes in whose patients this phenotype was looked for and not seen (1):
- USP26 (ubiquitin specific peptidase 26): spermatogenic failure, X-linked, 6 (OMIM:301101, 0/2)

Phenotype: Abnormal male external genitalia morphology
Any structural abnormality of male external genitalia.
Identifier: HP:0000032
Synonyms: Abnormality of male external genitalia
Parent terms: is a Abnormal external genitalia morphology; is a Abnormality of the male genitalia
Child terms with annotated genes: Ambiguous genitalia, male (12); Abnormal testis morphology (990); Abnormal penis morphology (720); Male pseudohermaphroditism (42); Abnormal scrotum morphology (153); Hypoplastic male external genitalia (541); Female external genitalia in individual with 46,XY karyotype (17); Neoplasm of the male external genitalia (36)
